familial encephalopathy with neuroserpin inclusion bodies
Homo sapiens, DISEASES (Jensen lab), knowledge channel; confidence from 1 to 5

A neurodegenerative disease that is characterized by intraneuronal inclusions of mutant neuroserpin resulting in progressive encephalopathy, dementia and seizures and has material basis in a mutation in the SERPINI1 gene inherited in an in autosomal dominant pattern.

Identifier: DOID:0050831
Synonyms: familial dementia with neuroserpin inclusion bodies; familial encephalopathy with Collins bodies; FENIB; SERPINI1-related disorder
Parent terms: is a autosomal dominant disease; is a Nervous System Heredodegenerative Disorders; is a Myoclonic Epilepsies

Genes annotated directly (1):
- SERPINI1 (serpin family I member 1): confidence 5, MedlinePlus
